Organism: Homo sapiens
Source: Enrichr library Elsevier Pathway Collection
Set type: genes taking part in a curated pathway
Resource: http://www.transgene.ru/disease-pathways/

Genes (14):
- MSH6 (mutS homolog 6)
- PCNA (proliferating cell nuclear antigen)
- MSH2 (mutS homolog 2)
- MLH1 (mutL homolog 1)
- EXO1 (exonuclease 1)
- MLH3 (mutL homolog 3)
- POLE (DNA polymerase epsilon, catalytic subunit)
- PMS2 (PMS1 homolog 2, mismatch repair system component)
- MIR21 (microRNA 21)
- LIG1 (DNA ligase 1)
- FEN1 (flap structure-specific endonuclease 1)
- PMS1 (PMS1 homolog 1, mismatch repair system component)
- MSH3 (mutS homolog 3)
- MIR155 (microRNA 155)

Gene list: Single Strand Mismatch DNA Repair Suppression in Cancer
